Organism: Homo sapiens
Source: Enrichr library Rare Diseases GeneRIF ARCHS4 Predictions
Set type: genes associated with a disease
Resource: https://www.ncbi.nlm.nih.gov/gene/about-generif

Genes (200):
ADH1A, ANGPTL3, ACSM2B, F12, HGFAC, RDH16, FCN3, ABCG5, APOC4, IGFALS, ADH1C, A1CF, CYP2C18, ORM1, TDO2, SLC28A1, UGT1A4, C1S, ABCC6, C4BPA, TFR2, RGN, ADH4, HPD, CYP2C8,
DAO, GCKR, GLYCTK, GNMT, GCGR, SERPINA10, SHMT1, C8A, BHMT, OTC, OIT3, APOH, C8G, CYP2B6, HAO2, DPYS, CFB, PLGLB2, C3, A1BG, FCN2, SLCO1B1, C4A, APOA5, NAT2,
ALDH4A1, C2, SAA4, CFHR2, FMO3, AADAC, MTARC2, FGG, VNN1, PRODH2, UGT2B7, SLC38A3, RTP3, KNG1, GC, C3P1, GJB1, HP, RP11-35N6.6, SLC10A1, AOX1, UGT2B10, AGXT2, CFH, SERPING1,
CPN2, RBP4, F11, GLYAT, FGL1, SLC25A47, EPHX1, SERPINC1, AMBP, BHMT2, APCS, ITIH4, CYP2A6, ASGR2, PGLYRP2, RARRES2, GYS2, ADH1B, MLXIPL, ACOX2, UGT2B4, ABCG8, SERPINA1, MTND4P20, TMPRSS6,
F2, CFHR5, FGA, APOF, SLC22A1, C8B, APOC4-APOC2, ALDH8A1, C6, ITIH3, AKR1C4, APOC1, ORM2, AZGP1P1, GLYATL1, CES1, SLC22A10, ARG1, HSD17B6, ITIH1, PAH, ACOT12, CYP2D6, ACSM5, UGT2B15,
CPN1, AGXT, CYP2E1, DMGDH, SARDH, G6PC1, SERPINA11, BAAT, F7, HABP2, HAO1, CFHR1, CYP4A22, MST1, FGB, LRG1, SERPINF2, CPB2, F9, PLG, MAT1A, MASP2, ABCB11, CYP2C9, FETUB,
C4B, HGD, MBL2, C9, AMDHD1, UGT1A3, CYP3A7, AFM, PROC, UROC1, ACSM2A, AC236040.1, CYP8B1, HPR, RP4-608O15.3, TAT, CYP4F2, APOC2, SDS, F13B, HPX, UGT1A1, PON1, ABCB4, INHBC,
DIO1, HRG, KLKB1, RBP5, GBP7, ALB, HPN, EHHADH, ANG, VTN, LPA, RP5-966M1.6, APOC3, SLC22A7, NR1I2, CFHR4, TMEM176A, SEC16B, SERPINA4, ADH6, FTCD, CYP4A11, SLC2A2, PIPOX, CFHR3

Gene set: Adult onset angioedema
